Disease: chromosome 1p36 deletion syndrome
Species: Mus musculus
Database: Alliance of Genome Resources disease annotations
Description: A chromosomal deletion syndrome that has material basis in by deletion of the chromosome 1p36 region and is characterized by severe intellectual disability, a small head, deep-set eyes with straight eyebrows, midface hypoplasia, a broad, flat nose, a pointed chin and low-set ears.
Identifier: DOID:0060410
Synonyms: 1p36.33 deletion; 1p36 deletion syndrome; chromosome 1, 1p36 deletion syndrome; chromosome 1p36 deletion syndrome, distal; deletion 1p36; monosomy 1p36
Parent terms: is a chromosomal deletion syndrome
Evidence codes: TAS traceable author statement

Associated genes (2):
- Casz1 (castor zinc finger 1): implicated, TAS (Casz1<Gt(CJ0565)Wtsi>) PMID:25190801
- Kcnab2 (potassium voltage-gated channel, shaker-related subfamily, beta member 2): implicated, TAS (Kcnab2<tm1Kmc>) PMID:21209188
